# regulation of amyloid precursor protein biosynthetic process

Organism: Sus scrofa
Source: Gene Ontology annotations
Aspect: biological process
Evidence codes: IBA biological aspect of ancestor; IEA electronic annotation

Any process that modulates the frequency, rate or extent of the chemical reactions and pathways resulting in the formation of amyloid precursor protein (APP), the precursor of amyloid-beta.

Genes annotated directly (2):
- NECAB3 (N-terminal EF-hand calcium binding protein 3): involved in, IBA; IEA
- NECAB1 (N-terminal EF-hand calcium binding protein 1): involved in, IBA

Further genes annotated to more specific terms (8):
ADAM10, ITM2B, SOAT1, ABCA2, ITM2C, ITM2A, RECK, GDPD5

Identifier: GO:0042984
Synonyms: regulation of amyloid precursor protein anabolism; regulation of amyloid precursor protein biosynthesis; regulation of amyloid precursor protein formation; regulation of amyloid precursor protein synthesis; regulation of APP biosynthesis; regulation of APP biosynthetic process
Parent terms: is a regulation of glycoprotein biosynthetic process
Regulates: regulates amyloid precursor protein biosynthetic process
Child terms with annotated genes: negative regulation of amyloid precursor protein biosynthetic process (5); positive regulation of amyloid precursor protein biosynthetic process (3)
